ACARBOSE
Homo sapiens, DGIdb

Targets (6):
- SI (sucrase-isomaltase): TEND, TdgClinicalTrial
- SLC2A4 (solute carrier family 2 member 4): NCI
- AMY2A (amylase alpha 2A): inhibitor; ChEMBL, TEND, TdgClinicalTrial
- MGAM (maltase-glucoamylase): inhibitor; ChEMBL, TEND, TTD, TdgClinicalTrial
- LPL (lipoprotein lipase): NCI
- GAA (alpha glucosidase): DTC, TEND, TdgClinicalTrial
